# phenylalanine 4-monooxygenase activity

Organism: Mus musculus
Source: Gene Ontology annotations
Aspect: molecular function
Evidence codes: IBA biological aspect of ancestor; IDA direct assay; IEA electronic annotation; IMP mutant phenotype; ISO sequence orthology; ISS sequence or structural similarity

Catalysis of the reaction: L-phenylalanine + tetrahydrobiopterin + O2 = L-tyrosine + 4-alpha-hydroxytetrahydrobiopterin.

Genes annotated directly (3):
- Pah (phenylalanine hydroxylase): enables, IMP PMID:2308957; IEA; ISS; IBA; 1 more
- Pcbd1 (pterin 4 alpha carbinolamine dehydratase/dimerization cofactor of hepatocyte nuclear factor 1 alpha (TCF1) 1): enables, IDA PMID:15182178; IEA
- Pcbd2 (pterin 4 alpha carbinolamine dehydratase/dimerization cofactor of hepatocyte nuclear factor 1 alpha (TCF1) 2): enables, IDA PMID:15182178; IEA

Identifier: GO:0004505
Synonyms: phenylalanine hydroxylase activity
Parent terms: is a oxidoreductase activity, acting on paired donors, with incorporation or reduction of molecular oxygen, reduced pteridine as one donor, and incorporation of one atom of oxygen
